Geotrichum sp. M128: curated Gene Ontology annotations
Source: UniProt-GOA
Evidence codes: EXP inferred from experiment

oligoxyloglucan reducing-end-specific cellobiohydrolase activity (molecular function, GO:0033945)
- Q8J0D2 (Oligoxyloglucan reducing end-specific cellobiohydrolase): enables, EXP PMID:12374797
